phosphatidylinositol signaling system (M101)
Homo sapiens, Blood transcription modules (Li and others, 2014)

Genes (14):
AGL, CLK1, DCPH1, DEK, IMPA1, MICU2, PHTF2, PIK3C2A, PIK3C3, PIKFYVE, PPP1R12A, SLC35A1, SP3, SYNJ1
